# cysteine-type endopeptidase activator activity

Organism: Sus scrofa
Source: Gene Ontology annotations
Aspect: molecular function
Evidence codes: IBA biological aspect of ancestor; IEA electronic annotation

Binds to and increases the activity of a cysteine-type endopeptidase.

Genes annotated directly (3):
- TIMM50 (translocase of inner mitochondrial membrane 50): enables, IEA
- BAD (BCL2 associated agonist of cell death): enables, IBA
- HSPD1 (heat shock protein family D (Hsp60) member 1): enables, IEA

Identifier: GO:0140608
Parent terms: is a endopeptidase activator activity
